# peptidoglycan turnover

Organism: Escherichia coli K-12
Source: Gene Ontology annotations
Aspect: biological process
Evidence codes: EXP inferred from experiment; IBA biological aspect of ancestor; IDA direct assay; IEA electronic annotation; IGI genetic interaction; IMP mutant phenotype; NAS non-traceable author statement

The continual breakdown and regeneration of peptidoglycan required to maintain the bacterial cell wall. Peptidoglycans consist of long glycan strands of alternating residues of beta-(1,4) linked N-acetylglucosamine and N-acetylmuramic acid, cross-linked by short peptides.

Genes annotated directly (18):
- ftsE (cell division protein FtsE): involved in, NAS PMID:22006326
- nlpC (NlpC/P60 family lipoprotein NlpC): involved in, IBA
- anmK (anhydro-N-acetylmuramic acid kinase): involved in, IEA
- amiD (N-acetylmuramoyl-L-alanine amidase D): involved in, IBA
- mepS (peptidoglycan endopeptidase/peptidoglycan L,D-carboxypeptidase): involved in, IMP PMID:23062283; IBA
- mpl (UDP-N-acetylmuramate--L-alanyl-gamma-D-glutamyl-meso-2,6-diaminoheptanedioate ligase): involved in, IMP PMID:8808921; IBA; IEA
- nagZ (beta-N-acetylglucosaminidase): acts upstream of or within, IMP PMID:11395446 | involved in, IMP PMID:10978324; IBA; IEA
- ampD (1,6-anhydro-N-acetylmuramoyl-L-alanine amidase): involved in, IMP PMID:7925310; IBA
- ampG (muropeptide:H(+) symporter): involved in, IMP PMID:7925310
- mepK (peptidoglycan L,D-endopeptidase): acts upstream of or within, IMP PMID:30940749 | involved in, IBA
- nagK (N-acetyl-D-glucosamine kinase): acts upstream of or within, EXP PMID:19617367 | involved in, IEA
- ftsX (cell division protein FtsX): involved in, NAS PMID:22006326
- mltA (membrane-bound lytic murein transglycosylase A): involved in, IEA
- murQ (N-acetylmuramic acid 6-phosphate etherase): acts upstream of or within, IMP PMID:16452451 | involved in, IBA; IEA
- nagE (N-acetylglucosamine-specific PTS enzyme IIABC component): acts upstream of or within, EXP PMID:19617367
- ycjG (L-Ala-D/L-Glu epimerase): involved in, IEA
- ldcA (murein tetrapeptide carboxypeptidase): involved in, IDA PMID:10428950; IGI with ampD PMID:10428950; IBA; IEA
- mepM (peptidoglycan endopeptidase MepM): involved in, IMP PMID:23062283; IEA

Complexes and other annotated entities (1):
- FtsEX ABC cell division complex: involved in, NAS PMID:22006326

Identifier: GO:0009254
Synonyms: murein turnover
Parent terms: is a peptidoglycan metabolic process
